# Norovirus Hu/GII-4/CGMH24/2010/TW full_polyprotein 1..1699

Organism: Homo sapiens
Source: Enrichr library Virus-Host PPI P-HIPSTer 2020
Set type: human proteins that interact, or are predicted to interact, with a virus or viral protein
Resource: http://phipster.org/

Genes (46):
- ABL1 (ABL proto-oncogene 1, non-receptor tyrosine kinase)
- APP (amyloid beta precursor protein)
- ATM (ATM serine/threonine kinase)
- BAG3 (BAG cochaperone 3)
- BRCA1 (BRCA1 DNA repair associated)
- CALR (calreticulin)
- CBX5 (chromobox 5)
- CD8A (CD8 subunit alpha)
- CDK2 (cyclin dependent kinase 2)
- CSNK2A1 (casein kinase 2 alpha 1)
- CTNNB1 (catenin beta 1)
- CUL1 (cullin 1)
- CUL3 (cullin 3)
- EGFR (epidermal growth factor receptor)
- ELAVL1 (ELAV like RNA binding protein 1)
- EP300 (EP300 lysine acetyltransferase)
- ESR1 (estrogen receptor 1)
- FN1 (fibronectin 1)
- GRB2 (growth factor receptor bound protein 2)
- HSP90AA1 (heat shock protein 90 alpha family class A member 1)
- HSP90AB1 (heat shock protein 90 alpha family class B member 1)
- LILRB1 (leukocyte immunoglobulin like receptor B1)
- MSN (moesin)
- NPM1 (nucleophosmin 1)
- PKM (pyruvate kinase M1/2)
- SFN (stratifin)
- SQSTM1 (sequestosome 1)
- SRC (SRC proto-oncogene, non-receptor tyrosine kinase)
- STAT1 (signal transducer and activator of transcription 1)
- STAT3 (signal transducer and activator of transcription 3)
- SUMO2 (small ubiquitin like modifier 2)
- TAP2 (transporter 2, ATP binding cassette subfamily B member)
- TARS1 (threonyl-tRNA synthetase 1)
- TERF1 (telomeric repeat binding factor 1)
- TERF2 (telomeric repeat binding factor 2)
- TP53 (tumor protein p53)
- TRAF2 (TNF receptor associated factor 2)
- TRIB3 (tribbles pseudokinase 3)
- VCAM1 (vascular cell adhesion molecule 1)
- VCP (valosin containing protein)
- YWHAB (tyrosine 3-monooxygenase/tryptophan 5-monooxygenase activation protein beta)
- YWHAE (tyrosine 3-monooxygenase/tryptophan 5-monooxygenase activation protein epsilon)
- YWHAG (tyrosine 3-monooxygenase/tryptophan 5-monooxygenase activation protein gamma)
- YWHAH (tyrosine 3-monooxygenase/tryptophan 5-monooxygenase activation protein eta)
- YWHAQ (tyrosine 3-monooxygenase/tryptophan 5-monooxygenase activation protein theta)
- YWHAZ (tyrosine 3-monooxygenase/tryptophan 5-monooxygenase activation protein zeta)
